Organism: Gallus gallus
Source: Gene Ontology annotations
Aspect: cellular component
Evidence codes: IBA biological aspect of ancestor; IEA electronic annotation

Genes annotated directly (1):
- HADHA (hydroxyacyl-CoA dehydrogenase/3-ketoacyl-CoA thiolase/enoyl-CoA hydratase (trifunctional protein), alpha subunit): part of, IEA; IBA

GO term: mitochondrial fatty acid beta-oxidation multienzyme complex
A multienzyme complex possessing three activities in two subunits (alpha and beta) that catalyzes three steps of the fatty acid beta-oxidation cycle within the mitochondrial matrix. The alpha subunit comprises the enoyl-CoA hydratase (ECH) and 3-hydroxyacyl-CoA dehydrogenase (HACD) activities, and the beta subunit contains the acetyl-CoA C-acyltransferase (KACT)/thiolase activity.
Identifier: GO:0016507
Parent terms: is a fatty acid beta-oxidation multienzyme complex; is a mitochondrial protein-containing complex; part of mitochondrial matrix
